# LINC00348

Organism: Homo sapiens
Source: Enrichr library lncHUB lncRNA Co-Expression
Set type: genes whose expression correlates most with the named gene across public RNA-seq samples
Resource: https://amp.pharm.mssm.edu/lnchub/

Genes (100):
- PXMP2 (peroxisomal membrane protein 2)
- PAGE1 (PAGE family member 1)
- HSD11B1 (hydroxysteroid 11-beta dehydrogenase 1)
- CTAG2 (cancer/testis antigen 2)
- F12 (coagulation factor XII)
- MAGEC2 (MAGE family member C2)
- CPB2 (carboxypeptidase B2)
- PRND (prion like protein doppel)
- APOH (apolipoprotein H)
- CYP7A1 (cytochrome P450 family 7 subfamily A member 1)
- CA5A (carbonic anhydrase 5A)
- AMBP (alpha-1-microglobulin/bikunin precursor)
- ITIH1 (inter-alpha-trypsin inhibitor heavy chain 1)
- EBF2 (EBF transcription factor 2)
- GJB1 (gap junction protein beta 1)
- APOC3 (apolipoprotein C3)
- CPN1 (carboxypeptidase N subunit 1)
- APOC2 (apolipoprotein C2)
- SERPINC1 (serpin family C member 1)
- CTAG1B (cancer/testis antigen 1B)
- GIPR (gastric inhibitory polypeptide receptor)
- MLXIPL (MLX interacting protein like)
- ZNF511-PRAP1 (ZNF511-PRAP1 readthrough)
- APOC4-APOC2 (APOC4-APOC2 readthrough (NMD candidate))
- F2 (coagulation factor II, thrombin)
- PTX3 (pentraxin 3)
- GALK1 (galactokinase 1)
- HPR (haptoglobin-related protein)
- F7 (coagulation factor VII)
- APOM (apolipoprotein M)
- APOC1 (apolipoprotein C1)
- LBX1 (ladybird homeobox 1)
- CPN2 (carboxypeptidase N subunit 2)
- SLC17A8 (solute carrier family 17 member 8)
- REC114 (REC114 meiotic recombination protein)
- CFHR5 (complement factor H related 5)
- ASGR1 (asialoglycoprotein receptor 1)
- FZD4 (frizzled class receptor 4)
- CFHR2 (complement factor H related 2)
- SMLR1 (small leucine rich protein 1)
- SH3PXD2A (SH3 and PX domains 2A)
- F10 (coagulation factor X)
- GOLT1A (golgi transport 1A)
- THPO (thrombopoietin)
- SLC2A2 (solute carrier family 2 member 2)
- XYLB (xylulokinase)
- ACACB (acetyl-CoA carboxylase beta)
- AGMO (alkylglycerol monooxygenase)
- F9 (coagulation factor IX)
- MASP2 (MBL associated serine protease 2)
- PPP4R3C (protein phosphatase 4 regulatory subunit 3C)
- COX7B2 (cytochrome c oxidase subunit 7B2)
- DCAF8L2 (DDB1 and CUL4 associated factor 8 like 2)
- CTAG1A (cancer/testis antigen 1A)
- AHSG (alpha 2-HS glycoprotein)
- MST1 (macrophage stimulating 1)
- TNN (tenascin N)
- OR3A1 (olfactory receptor family 3 subfamily A member 1)
- PLG (plasminogen)
- SERPINA10 (serpin family A member 10)
- PCYT2 (phosphate cytidylyltransferase 2, ethanolamine)
- APOA1 (apolipoprotein A1)
- ABCG8 (ATP binding cassette subfamily G member 8)
- GCK (glucokinase)
- EBF3 (EBF transcription factor 3)
- MAT1A (methionine adenosyltransferase 1A)
- CFHR1 (complement factor H related 1)
- MTTP (microsomal triglyceride transfer protein)
- AKR1C4 (aldo-keto reductase family 1 member C4)
- FUOM (fucose mutarotase)
- OR1E1 (olfactory receptor family 1 subfamily E member 1)
- TFR2 (transferrin receptor 2)
- XAGE5 (X antigen family member 5)
- RBP4 (retinol binding protein 4)
- GFRAL (GDNF family receptor alpha like)
- PRAP1 (proline rich acidic protein 1)
- SERPIND1 (serpin family D member 1)
- F13B (coagulation factor XIII B chain)
- PIPOX (pipecolic acid and sarcosine oxidase)
- CD36 (CD36 molecule (CD36 blood group))
- APOA2 (apolipoprotein A2)
- CHST13 (carbohydrate sulfotransferase 13)
- PLA2G12B (phospholipase A2 group XIIB)
- PROC (protein C, inactivator of coagulation factors Va and VIIIa)
- AADAC (arylacetamide deacetylase)
- NR1I3 (nuclear receptor subfamily 1 group I member 3)
- HJV (hemojuvelin BMP co-receptor)
- APOC4 (apolipoprotein C4)
- GLYCTK (glycerate kinase)
- SLC25A13 (solute carrier family 25 member 13)
- ETNK2 (ethanolamine kinase 2)
- ALB (albumin)
- SLC30A10 (solute carrier family 30 member 10)
- PAQR9 (progestin and adipoQ receptor family member 9)
- SLC38A3 (solute carrier family 38 member 3)
- C4BPB (complement component 4 binding protein beta)
- ITIH3 (inter-alpha-trypsin inhibitor heavy chain 3)
- AGXT (alanine--glyoxylate aminotransferase)
- TF (transferrin)
- CCL16 (C-C motif chemokine ligand 16)
